Marcus Gunn phenomenon
Homo sapiens, Enrichr library Rare Diseases AutoRIF ARCHS4 Predictions

Set type: genes associated with a disease
Resource: https://amp.pharm.mssm.edu/geneshot/

Genes (200):
AARS1, ABCB10P4, ABL1, ACACA, ACLY, ACSS2, ACTN4, ADAM9, ADIPOR2, AFAP1, AFF4, AGAP1, AGRN, AHCYL1, AKT1, ANKRD52, ANO6, ANTXR1, AOC3, AP2B1, APLP2, APP, ARHGAP21, ARHGAP35, ARHGEF12,
ARVCF, ASPH, ATN1, ATP2A2, ATP9A, ATRN, ATXN7L3, BAG6, BCAR1, BCL2L2, BLTP2, BOK, BPNT2, C6orf89, CAMSAP2, CANX, CAPNS1, CCDC47, CD151, CDC42BPB, CDC42EP1, CDC50A, CERS2, CIZ1, CLPTM1,
CLTC, CNOT12, COPA, CPED1, CTIF, CTNNA1, CTNND1, DAB2IP, DAG1, DCTN1, DDB1, DGAT2, DHCR7, DVL3, DYNC1H1, DYNC1LI2, DYNLL2, ECE1, EIF3B, EIF4G1, EPAS1, ERF, FABP4, FADS1, FADS2,
FAM168A, FAM168B, FASN, FLNB, FSCN1, FUBP3, FZD4, GALNT2, GANAB, GBF1, GCN1, GDI1, GNAS, GNB1, GPAM, GPR107, GTF2I, GTF3C1, HAND2, HDGF, HDLBP, HIRA, HK1, IARS2, IPO7,
KCTD3, KDELR2, KIF1B, KIF1C, KIF5B, LAMB1, LAMB2, LAMC1, LARP1, LASP1, LRP5, LRRC59, LSS, MAP4, MAP4K4, MBTPS1, MCAM, ME1, MEGF8, MFN2, MPRIP, MTCL2, MTPN, MTSS2, MXRA7,
MYO1C, NACC2, NBAS, NCKAP1, NCS1, NDST1, NFE2L1, NOMO1, NOMO2, P4HB, PANK3, PC, PHOX2A, PI4KA, PICALM, PKM, PLEKHA6, PLOD1, PLXNA1, PRAME, PRPF8, PRRC2A, PRRC2B, PSMD3, PTMS,
PTPN11, PTPRF, RAB5B, RAD23B, RETSAT, RTN4, SASH1, SCAF1, SCARB2, SCRN1, SEC61A1, SEPTIN8, SHC1, SLC12A4, SLC39A7, SLC4A2, SMG5, SORT1, SPTAN1, SPTBN1, SREBF1, SREBF2, SSTR2, SUPT6H, SURF4,
TAOK2, THRSP, TIMP2, TLX2, TMEM132A, TMEM184B, TMEM63B, TNPO2, TOMM20, TRIO, TSPAN9, UBFD1, UBQLN1, UBQLN4, UBR4, UGGT1, VAPB, VARS1, XPOT, YKT6, YWHAG, ZC3H7B, ZDHHC5, ZFYVE9, ZNF664
